Set: apical dendrite
Species: Homo sapiens
Database: Harmonizome dataset GO Cellular Component Annotations 2015
Description: A dendrite that emerges near the apical pole of a neuron. In bipolar neurons, apical dendrites are located on the opposite side of the soma from the axon. (Gene Ontology, GO_0097440)
Link: http://amigo.geneontology.org/amigo/term/GO:0097440
Set type: cellular component

Genes (7):
CLU, CPEB3, FLNA, NEURL1, NSMF, PTK2B, SEZ6
